Phenotype: increased miniature excitatory postsynaptic current frequency
Species: Mus musculus
Database: Mouse Genome Informatics, Mammalian Phenotype annotations of single-gene genotypes
Description: increase in the number of occurrences of miniature excitatory postsynaptic currents per unit time
Identifier: MP:0014375
Synonyms: elevated miniature excitatory post-synaptic current frequency; increased mEPSC frequency
Parent terms: is a abnormal miniature excitatory postsynaptic current frequency

Genes whose perturbation gives this phenotype (7):
- Ank2 (ankyrin 2, brain): Ank2<em1Bnt>/Ank2<em1Bnt> PMID:31285321
- C1qa (complement component 1, q subcomponent, alpha polypeptide): C1qa<tm1Mjw>/C1qa<tm1Mjw> PMID:20375278
- Cdr1os (cerebellar degeneration related antigen 1, opposite strand): Cdr1os<em1Nikr>/Y PMID:28798046
- Chmp4c (charged multivesicular body protein 4C): Chmp4c<tm1a(EUCOMM)Wtsi>/Chmp4c<tm1a(EUCOMM)Wtsi> PMID:39369944
- Eif4ebp2 (eukaryotic translation initiation factor 4E binding protein 2): Eif4ebp2<tm1Klan>/Eif4ebp2<tm1Klan> PMID:23172145
- Lrfn3 (leucine rich repeat and fibronectin type III domain containing 3): Lrfn3<tm1(KOMP)Vlcg>/Lrfn3<tm1(KOMP)Vlcg> PMID:27480238
- Syngap1 (synaptic Ras GTPase activating protein 1 homolog (rat)): Syngap1<tm1.1Mabk>/Syngap1<tm1.1Mabk> PMID:15470153
